Set: GLI proteins bind promoters of Hh responsive genes to promote transcription
Species: Homo sapiens
Database: Harmonizome dataset Reactome Pathways
Link: http://www.reactome.org/PathwayBrowser/#/R-HSA-5635851
Set type: pathway
Association: protein-pathway associations from curated pathways
Measurement: association by literature curation

Genes (7):
- BOC (BOC cell adhesion associated, oncogene regulated)
- GLI1 (GLI family zinc finger 1)
- GLI2 (GLI family zinc finger 2)
- GLI3 (GLI family zinc finger 3)
- HHIP (hedgehog interacting protein)
- PTCH1 (patched 1)
- PTCH2 (patched 2)
